Organism: Arabidopsis thaliana
Source: Gene Ontology annotations
Aspect: molecular function
Evidence codes: IDA direct assay; IGI genetic interaction

Genes annotated directly (1):
- AT2G21045 (Rhodanese/Cell cycle control phosphatase superfamily protein): enables, IDA PMID:25099865; IGI with UniProtKB:P0AB96 PMID:25099865; IGI with CDC25 PMID:25464340

GO term: arsenate reductase activity
Catalysis of the reaction: arsenite + A + H2O = arsenate + AH2 + H+.
Identifier: GO:0030611
Synonyms: arsenate reductase (donor) activity
Parent terms: is a oxidoreductase activity, acting on phosphorus or arsenic in donors
